adult adrenal
Homo sapiens, Enrichr library Tissue Protein Expression from Human Proteome Map

Set type: proteins with high abundance in a cell line or tissue by mass spectrometry
Resource: http://www.humanproteomemap.org/index.php

Genes (301):
HAS2, DCDC2C, ADAM28, CRB2, DEF8, TYSND1, ELAVL3, TYMS, CST5, TLCD4-RWDD3, GRM8, BACE1, FAM220A, MEI1, RIC3, RRN3, LYRM1, EDEM3, PAQR7, MOCOS, ZBTB17, ADCK5, MANEA, UBXN2B, CACNA1H,
FADS1, KCNG2, ZFHX3, GASK1B, RAPGEF4, GARIN2, TRPS1, LOC100294033, FEZ1, SYS1, IRX3, SPAG17, AIPL1, EAPP, CFAP107, LOC100288966, SLC2A8, FRMPD2, PHLDA3, FBXW12, SEC14L3, CNGA4, IRX1, B3GAT2, CDKN2A,
ABCA1, COL20A1, HEG1, BAIAP2L2, PTOV1, TNFAIP1, SRXN1, FGF5, SLC39A1, DPY19L4, AHRR, SLC25A14, IGF1, C1orf216, SPMAP2L, OR10Q1, HS6ST2, FOXF1, GCNT1, NR5A2, RPUSD4, EPB41L4A, TLCD4, B3GNT2, GGNBP2,
SDHAF3, PRIM2, ZRSR2, GCH1, KCNK3, KLHL20, TNFRSF14, LRRC70, SV2B, PIWIL1, AMIGO3, METTL22, GPR101, EXPH5, VEZT, LRP3, BEND2, RWDD3, SOBP, CALCRL, MARCHF6, TVP23B, PSD2, NTS, CCDC117,
TCN2, TUSC2, WWOX, TTLL11, UNC5C, KCNA4, COL27A1, FAM162B, PRADC1, MISO1, SLC9D1, IRX6, ALKAL2, USP30, TAF11, PLEKHM1, RFWD3, CCDC33, ABHD14A, GYG2, TMEM60, MC2R, RANBP17, ADAMTSL3, RTL8A,
IRAK2, TRIM44, CA6, CSDC2, ANKRD50, PLEK2, ETFRF1, MMP26, BMPR2, LOC100652871, IRX4, IQCF1, PTX4, PEX10, ZPBP, POTED, RNF187, MANEAL, KCNQ5, HEPACAM, COXFA4L2, UHMK1, SLC41A2, KCNK1, LYRM2,
SLC4A3, TVP23C, RTL3, DHRS13, NT5C1A, PTPRZ1, GABRG3, POMT2, GINM1, UBXN8, TXNDC2, MB21D2, SLC26A8, C5orf15, KRTAP15-1, LRRC8E, SLC25A37, ZFYVE1, HILPDA, SDHAF4, KCNK4, ST8SIA5, AK7, EGR4, IRX2,
MOSPD3, RUNDC3B, RNF167, SLC50A1, KLHL7, RAPGEFL1, DENND5B, WDR83OS, SRGAP3, MIP, RTL8B, SLC35F3, LMBR1, AADACL2, RNF139, PENK, FAM43A, DUSP16, HAUS7, SREBF1, MMP13, SLC23A2, FSTL3, ABHD4, SCN5A,
TSPAN11, GPC2, ANKRD46, ZNF333, C2orf78, SERPINA11, TRIM55, BTBD19, IRX5, TGIF2LY, C15orf61, PEX11G, ZFYVE9, ZIM2, IFIT1B, SPRED2, TBKBP1, CDK10, ZNF705G, ATN1, KBTBD7, RTKN2, TBC1D7, AZIN1, ZCCHC3,
CEP126, SLC49A4, CHRNA9, FEZ2, JAKMIP2, NANP, CLVS2, PPT2, C11orf16, DNAI3, DENND5A, DMTF1, CHKA, LOC100130705, FRRS1L, SPC24, SNX21, SULT1E1, OR4A15, KCNQ1, ARMH4, GFRA3, NELL2, MPV17L2, TVP23C-CDRT4,
CFAP299, WDR38, ITPRIPL2, THAP7, ASZ1, IGSF11, PIWIL2, FUT1, ANKRD53, MRPL36, GRAMD1B, B4GALT7, PCDHAC2, MAMDC4, SYCE1L, DNAJC6, KLHDC2, SMR3B, ADIPOR1, SEMA3F, PNMA8A, EMC9, FBXW9, PORCN, PLA2G4D,
GADD45G, BAZ2B, CD164L2, CACNA1E, PET117, PANK1, NDFIP1, ETV2, BPIFA2, IFT43, LRRC8A, ELOVL2, PKNOX2, PROC, NR5A1, TMEM225, SDHAF2, RTL1, PODXL2, ZMYND12, OR4C6, ZNF514, HOXA5, SLC14A2, CARD14,
POMT1
